Organism: Gallus gallus
Source: Gene Ontology annotations
Aspect: biological process
Evidence codes: IEA electronic annotation

Genes annotated directly (2):
- BMP10 (bone morphogenetic protein 10): involved in, IEA
- RBPJ (recombination signal binding protein for immunoglobulin kappa J region): involved in, IEA

Further genes annotated to more specific terms (1):
PIM1

GO term: positive regulation of cell proliferation involved in heart morphogenesis
Any process that activates or increases the frequency, rate or extent of cell proliferation involved in heart morphogenesis.
Identifier: GO:2000138
Parent terms: is a positive regulation of cell population proliferation; is a regulation of cell proliferation involved in heart morphogenesis
Regulates: positively regulates cell proliferation involved in heart morphogenesis
Child terms with annotated genes: positive regulation of cardioblast proliferation (1)
